Structure: muscle cell of mesothoracic lateral transverse muscle 4
Species: Drosophila melanogaster
Database: Alliance of Genome Resources curated wild-type expression
Description: Any muscle cell (FBbt:00005074) that is part of some mesothoracic lateral transverse muscle 4 (FBbt:00058375).
Identifier: FBbt:00000544
Synonyms: muscle cell of mesothoracic pleural external transverse muscle 4; T2 LT4 cell; T2 pet4 cell
Parent terms: is a mesothoracic lateral transverse muscle cell; is a muscle cell of lateral transverse muscle 4; part of mesothoracic lateral transverse muscle 4

Genes expressed here (1):
- Kr (Kruppel): (embryonic stage 14, immunohistochemistry) PMID:10610031; (embryonic stage 15, immunohistochemistry) PMID:10610031
